Eplerenone Action Pathway
Mus musculus, SMPDB, Enrichment Map gene sets

Identifier: SMP0000135
Note: members projected from human orthologs

Genes (27):
Atp1a1 Atp1a2 Atp1a3 Atp1b1 Atp1b2 Atp1b3 Clcnkb Nr3c2 Scnn1a Scnn1b Scnn1g Slc12a1 Slc12a3 Slc12a6 Slc14a2 Slc1a1 Slc22a2 Slc22a6 Slc38a4 Slc3a1 Slc3a2 Slc6a20a Slc7a5 Slc7a6 Slc7a7
Slc7a8 Slc7a9
